microRNA set: perinuclear region of cytoplasm (GO:0048471)
Species: Mus musculus
Database: miEAA, GO Annotations mature

microRNAs (2):
mmu-miR-223-3p mmu-miR-155-5p
